5-aminolevulinic acid transmembrane transporter activity
Schizosaccharomyces pombe, Gene Ontology annotations

Enables the transfer of 5-aminolevulinic acid from one side of a membrane to the other.

Identifier: GO:0140485
Parent terms: is a monocarboxylic acid transmembrane transporter activity; is a amino acid transmembrane transporter activity
Aspect: molecular function
Evidence codes: ISS sequence or structural similarity

Genes annotated directly (1):
- tsp0 (tspO-like protein): enables, ISS
